Organism: Homo sapiens
Source: Gene Ontology annotations
Aspect: cellular component
Evidence codes: IBA biological aspect of ancestor; IDA direct assay

Genes annotated directly (5):
- ANKRD27 (ankyrin repeat domain 27): is active in, IBA | located in, IDA PMID:24856514
- SNX5 (sorting nexin 5): located in, IDA PMID:19619496
- SNX6 (sorting nexin 6): located in, IDA PMID:19619496
- VPS26A (VPS26 retromer complex component A): located in, IDA PMID:15078903
- VPS35 (VPS35 retromer complex component): located in, IDA PMID:15078903

GO term: tubular endosome
A network of fine tubules in the vicinity of the Golgi complex and around the centriole.
Identifier: GO:0097422
Parent terms: is a cellular anatomical structure; part of endosome
